Organism: Homo sapiens
Source: Rat Genome Database disease ontology annotations
Evidence codes: IAGP association of genotype and phenotype

Genes annotated directly (1):
- MT-TI (mitochondrially encoded tRNA isoleucine): IAGP from ClinVar PMID:15498972

Disease: Hypomagnesemia, Hypertension, and Hypercholesterolemia, Mitochondrial
Identifier: DOID:9008479
Parent terms: is a hypertension; is a renal tubular transport disease; is a Hypercholesterolemia
